# L-glutamate dehydrogenase (NAD+) activity

Organism: Arabidopsis thaliana
Source: Gene Ontology annotations
Aspect: molecular function
Evidence codes: IBA biological aspect of ancestor; IDA direct assay; IEA electronic annotation

Catalysis of the reaction: L-glutamate + NAD+ + H2O = 2-oxoglutarate + NH4+ + NADH + H+.

Genes annotated directly (3):
- GDH1 (glutamate dehydrogenase 1): enables, IBA; IEA
- GDH2 (glutamate dehydrogenase 2): enables, IDA PMID:18467460; IBA; IEA
- GDH3 (glutamate dehydrogenase 3): enables, IBA; IEA

Identifier: GO:0004352
Parent terms: is a L-glutamate dehydrogenase [NAD(P)+] activity
